developmental process involved in reproduction
Xenopus laevis, Gene Ontology annotations

A developmental process in which a progressive change in the state of some part of an organism, germline or somatic, specifically contributes to its ability to form offspring.

Identifier: GO:0003006
Parent terms: is a reproductive process; is a developmental process
Child terms with annotated genes: oocyte growth (1); oocyte maturation (9); germ cell development (32); spermatogenesis (43); sperm axoneme assembly (2); oocyte construction (3); oocyte axis specification (3); sex determination (3); sex differentiation (9); oocyte differentiation (13); development of primary sexual characteristics (6); sperm capacitation (1); spermatid differentiation (14); reproductive structure development (7); Sertoli cell differentiation (1); paramesonephric duct development (1); sperm flagellum assembly (4)
Aspect: biological process
Evidence codes: IEA electronic annotation

Genes annotated directly: acts upstream of or within, IEA (4):
dedd.S dedd.L nr0b1.L mkks.L

Further genes annotated to more specific terms (69):
u2af2.S, rnf8.S, pld6.S, mybl1.L, tdrp.S, tdrd5.L, dazl.L, plk1.S, igf1r.S, alkbh5.L, zar1l2.S, dmc1.L, katnal1.L, hnf1b.S, psme4.L, tdrp.L, spata6l.L, dnd1.L, ift20.S, dcaf13.L, grip2.L, u2af2.L, amh.S, jag2.L, jag2.S,
dmrt1.L, zar1.S, mettl14.L, lgr4.S, tdrd9.L, spdyc.L, prmt7.L, cfap44.L, spdyc.S, bag6.L, irx5.L, pgat.L, mov10l1.L, yif1b.L, zar1l.L, fgf9.S, adad1.L, xrn2.L, ift20.L, cftr.L, fxr1.S, hormad1.S, gmcl1.L, cdyl.L, mea1.L,
fxr1.L, bag6.S, lhx1.L, stk33.S, tcf21.L, tdrd7.L, dnah12.L, dnali1.S, zar1l.S, fzd4.S, cibar1.S, ddx4.L, rnf8.L, mea1.S, nme5.L, cibar1.L, katnal1.S, stk10.S, cdyl.S
